GO term: ATPase regulator activity
Species: Saccharomyces cerevisiae S288C
Database: Gene Ontology annotations
Description: Binds to and modulates the activity of an ATP hydrolysis activity.
Identifier: GO:0060590
Synonyms: ATP hydrolysis regulator activity
Parent terms: is a nucleoside-triphosphatase regulator activity
Child terms with annotated genes: adenyl-nucleotide exchange factor activity (7)
Aspect: molecular function
Evidence codes: IDA direct assay

Genes annotated directly (1):
- RTT105 (Rtt105p): enables, IDA (has input RAD51) PMID:39145931

Further genes annotated to more specific terms (7):
- FES1 (Hsp70 nucleotide exchange factor FES1)
- LHS1 (Hsp70 family chaperone LHS1)
- MGE1 (mitochondrial nucleotide exchange factor MGE1)
- NUP159 (FG-nucleoporin NUP159)
- SIL1 (Sil1p)
- SSE1 (adenyl-nucleotide exchange factor SSE1)
- SSE2 (adenyl-nucleotide exchange factor SSE2)
